microRNA set: histone H3-K4 trimethylation (GO:0080182)
Species: Homo sapiens
Database: miEAA, GO Annotations indirect mature

microRNAs (170):
hsa-let-7b-5p, hsa-let-7c-5p, hsa-let-7d-5p, hsa-miR-101-3p, hsa-miR-106a-3p, hsa-miR-1178-5p, hsa-miR-1180-3p, hsa-miR-1227-3p, hsa-miR-1238-3p, hsa-miR-1250-3p, hsa-miR-1273h-3p, hsa-miR-129-1-3p, hsa-miR-129-2-3p, hsa-miR-1293, hsa-miR-1301-3p, hsa-miR-130b-5p, hsa-miR-137-3p, hsa-miR-140-3p, hsa-miR-142-3p, hsa-miR-143-3p, hsa-miR-1468-3p, hsa-miR-150-5p, hsa-miR-155-5p, hsa-miR-16-5p, hsa-miR-17-5p,
hsa-miR-181a-5p, hsa-miR-183-3p, hsa-miR-185-3p, hsa-miR-192-5p, hsa-miR-193a-3p, hsa-miR-199a-3p, hsa-miR-199b-3p, hsa-miR-19b-3p, hsa-miR-203a-3p, hsa-miR-2052, hsa-miR-20a-5p, hsa-miR-2116-3p, hsa-miR-215-5p, hsa-miR-218-5p, hsa-miR-221-3p, hsa-miR-2467-3p, hsa-miR-25-3p, hsa-miR-26a-1-3p, hsa-miR-26a-2-3p, hsa-miR-26a-5p, hsa-miR-27a-3p, hsa-miR-27b-3p, hsa-miR-28-3p, hsa-miR-302c-3p, hsa-miR-302c-5p,
hsa-miR-30a-3p, hsa-miR-30c-1-3p, hsa-miR-30c-2-3p, hsa-miR-30c-5p, hsa-miR-30d-3p, hsa-miR-30e-3p, hsa-miR-3121-5p, hsa-miR-3127-5p, hsa-miR-3129-5p, hsa-miR-3143, hsa-miR-3153, hsa-miR-3184-5p, hsa-miR-32-5p, hsa-miR-320a-3p, hsa-miR-320b, hsa-miR-335-5p, hsa-miR-33a-5p, hsa-miR-361-3p, hsa-miR-3613-3p, hsa-miR-363-3p, hsa-miR-363-5p, hsa-miR-3660, hsa-miR-367-3p, hsa-miR-3678-3p, hsa-miR-374a-5p,
hsa-miR-3918, hsa-miR-3926, hsa-miR-3929, hsa-miR-3940-5p, hsa-miR-3942-3p, hsa-miR-423-5p, hsa-miR-4282, hsa-miR-4286, hsa-miR-4301, hsa-miR-4326, hsa-miR-4436b-3p, hsa-miR-4452, hsa-miR-4478, hsa-miR-4483, hsa-miR-4507, hsa-miR-450a-1-3p, hsa-miR-450b-5p, hsa-miR-4526, hsa-miR-4632-5p, hsa-miR-4660, hsa-miR-4668-5p, hsa-miR-4670-3p, hsa-miR-4675, hsa-miR-4699-3p, hsa-miR-4713-5p,
hsa-miR-4741, hsa-miR-4753-3p, hsa-miR-4756-3p, hsa-miR-4768-5p, hsa-miR-4770, hsa-miR-4778-5p, hsa-miR-484, hsa-miR-485-3p, hsa-miR-502-5p, hsa-miR-5047, hsa-miR-5189-3p, hsa-miR-520f-3p, hsa-miR-532-3p, hsa-miR-541-3p, hsa-miR-548aj-5p, hsa-miR-548aw, hsa-miR-548e-5p, hsa-miR-548f-5p, hsa-miR-548g-5p, hsa-miR-548x-5p, hsa-miR-552-5p, hsa-miR-5681a, hsa-miR-6085, hsa-miR-6088, hsa-miR-6134,
hsa-miR-616-3p, hsa-miR-624-3p, hsa-miR-629-5p, hsa-miR-636, hsa-miR-645, hsa-miR-654-5p, hsa-miR-671-5p, hsa-miR-6716-5p, hsa-miR-6719-3p, hsa-miR-6730-3p, hsa-miR-6731-5p, hsa-miR-6733-5p, hsa-miR-6735-5p, hsa-miR-6739-5p, hsa-miR-6743-3p, hsa-miR-6745, hsa-miR-6748-5p, hsa-miR-6756-5p, hsa-miR-6759-3p, hsa-miR-6766-5p, hsa-miR-6769a-5p, hsa-miR-6769b-5p, hsa-miR-6777-3p, hsa-miR-6788-5p, hsa-miR-6809-3p,
hsa-miR-6813-5p, hsa-miR-6832-3p, hsa-miR-6833-3p, hsa-miR-6835-3p, hsa-miR-6839-3p, hsa-miR-6845-3p, hsa-miR-6850-3p, hsa-miR-6871-5p, hsa-miR-6873-5p, hsa-miR-6878-5p, hsa-miR-6879-5p, hsa-miR-6895-5p, hsa-miR-7-5p, hsa-miR-7843-5p, hsa-miR-7974, hsa-miR-8085, hsa-miR-92a-2-5p, hsa-miR-92a-3p, hsa-miR-92b-3p, hsa-miR-9500
